Organism: Schizosaccharomyces pombe
Source: PomBase single-locus phenotype annotations

Genes whose perturbation gives this phenotype (3):
- fft3 (protein Fft3): fft3delta (deletion, Other) PMID:21437270
- lsd1 (histone demethylase SWIRM1): lsd1-deltaHMG (partial_amino_acid_deletion, Knockdown, Chromatin immunoprecipitation experiment) PMID:32295063
- lsd2 (histone demethylase SWIRM2): lsd2-deltaC (partial_amino_acid_deletion, Knockdown, Chromatin immunoprecipitation experiment) PMID:32295063

Phenotype: decreased heterochromatin assembly at subtelomere
A cellular process phenotype observed in the vegetative growth phase of the life cycle in which heterochromatin assembly occurs to a lower extent than normal in subtelomeric regions. Heterochromatin assembly is the assembly of chromatin into a compact and highly condensed form that is often, but not always, transcriptionally silent.
Identifier: FYPO:0005922
Synonyms: decreased heterochromatin assembly at subtelomere during vegetative growth; decreased heterochromatin formation at subtelomere; decreased subtelomeric heterochromatin assembly; reduced heterochromatin assembly at subtelomere
Parent terms: is a abnormal heterochromatin organization during vegetative growth; is a abnormal chromatin remodeling
